# sphingolipid biosynthetic process

Organism: Macaca mulatta
Source: Gene Ontology annotations
Aspect: biological process
Evidence codes: IBA biological aspect of ancestor; IEA electronic annotation

The chemical reactions and pathways resulting in the formation of sphingolipids, any of a class of lipids containing the long-chain amine diol sphingosine or a closely related base (a sphingoid).

Genes annotated directly (2):
- HACD2 (3-hydroxyacyl-CoA dehydratase 2): involved in, IBA; IEA
- KDSR (3-ketodihydrosphingosine reductase): involved in, IEA; IBA

Genes annotated directly: involved in, IEA (9):
ACER1, B3GNT5, CERS1, DEGS1, DEGS2, PRKD1, PRKD2, PRKD3, SPTLC2

Genes annotated directly: involved in, IBA (9):
- ELOVL3 (ELOVL fatty acid elongase 3)
- ELOVL5 (ELOVL fatty acid elongase 5)
- HACD3 (3-hydroxyacyl-CoA dehydratase 3)
- ELOVL6 (ELOVL fatty acid elongase 6)
- ELOVL2 (ELOVL fatty acid elongase 2)
- HACD1 (3-hydroxyacyl-CoA dehydratase 1)
- ELOVL4 (ELOVL fatty acid elongase 4)
- ELOVL7 (ELOVL fatty acid elongase 7)
- HACD4 (3-hydroxyacyl-CoA dehydratase 4)

Further genes annotated to more specific terms (55):
- A0A5F8A7H3
- A3GALT2 (alpha 1,3-galactosyltransferase 2)
- A4GALT (alpha 1,4-galactosyltransferase)
- ABCA8 (ATP binding cassette subfamily A member 8)
- ACER2 (alkaline ceramidase 2)
- ACER3 (alkaline ceramidase 3)
- AGK (acylglycerol kinase)
- ALOX12B (arachidonate 12-lipoxygenase, 12R type)
- ALOXE3 (arachidonate lipoxygenase 3)
- ASAH1 (N-acylsphingosine amidohydrolase 1)
- ASAH2 (N-acylsphingosine amidohydrolase 2)
- B3GALT4 (beta-1,3-galactosyltransferase 4)
- B4GALNT1 (beta-1,4-N-acetyl-galactosaminyltransferase 1)
- B4GALT5 (beta-1,4-galactosyltransferase 5)
- B4GALT6 (beta-1,4-galactosyltransferase 6)
- CERS2 (ceramide synthase 2)
- CERS3 (ceramide synthase 3)
- CERS4 (ceramide synthase 4)
- CERS5 (ceramide synthase 5)
- CERS6 (ceramide synthase 6)
- CERT1 (ceramide transporter 1)
- CYP4F22 (cytochrome P450 family 4 subfamily F member 22)
- FA2H (fatty acid 2-hydroxylase)
- FUT9 (fucosyltransferase 9)
- GAL3ST1 (galactose-3-O-sulfotransferase 1)
- GBA1 (glucosylceramidase beta 1)
- OSBP (oxysterol binding protein)
- PLEKHA8 (pleckstrin homology domain containing A8)
- PNPLA1 (patatin like phospholipase domain containing 1)
- SAMD8 (sterile alpha motif domain containing 8)
- SGMS1 (sphingomyelin synthase 1)
- SGMS2 (sphingomyelin synthase 2)
- SMPD1 (sphingomyelin phosphodiesterase 1)
- SMPD2 (sphingomyelin phosphodiesterase 2)
- SMPD4 (sphingomyelin phosphodiesterase 4)
- SPHK1 (sphingosine kinase 1)
- SPHK2 (sphingosine kinase 2)
- SPTLC1 (serine palmitoyltransferase long chain base subunit 1)
- SPTLC3 (serine palmitoyltransferase long chain base subunit 3)
- SPTSSA (serine palmitoyltransferase small subunit A)
- ST3GAL1 (ST3 beta-galactoside alpha-2,3-sialyltransferase 1)
- ST3GAL2 (ST3 beta-galactoside alpha-2,3-sialyltransferase 2)
- ST3GAL3 (ST3 beta-galactoside alpha-2,3-sialyltransferase 3)
- ST6GALNAC3 (ST6 N-acetylgalactosaminide alpha-2,6-sialyltransferase 3)
- ST6GALNAC4 (ST6 N-acetylgalactosaminide alpha-2,6-sialyltransferase 4)
- ST6GALNAC5 (ST6 N-acetylgalactosaminide alpha-2,6-sialyltransferase 5)
- ST6GALNAC6 (ST6 N-acetylgalactosaminide alpha-2,6-sialyltransferase 6)
- ST8SIA2 (ST8 alpha-N-acetyl-neuraminide alpha-2,8-sialyltransferase 2)
- ST8SIA3 (ST8 alpha-N-acetyl-neuraminide alpha-2,8-sialyltransferase 3)
- ST8SIA4 (ST8 alpha-N-acetyl-neuraminide alpha-2,8-sialyltransferase 4)
- TLCD3B (TLC domain containing 3B)
- TM9SF2 (transmembrane 9 superfamily member 2)
- UGCG (UDP-glucose ceramide glucosyltransferase)
- UGT8 (UDP glycosyltransferase 8)
- VAPA (VAMP associated protein A)

Identifier: GO:0030148
Synonyms: sphingolipid anabolism; sphingolipid biosynthesis; sphingolipid formation; sphingolipid synthesis
Parent terms: is a sphingolipid metabolic process; is a lipid biosynthetic process
Child terms with annotated genes: sphinganine-1-phosphate biosynthetic process (1); sphingomyelin biosynthetic process (13); glycosphingolipid biosynthetic process (29); ceramide biosynthetic process (47); sphingoid biosynthetic process (13)
